microRNA set: positive regulation of receptor localization to synapse (GO:1902685)
Species: Mus musculus
Database: miEAA, GO Annotations indirect mature

microRNAs (27):
mmu-miR-3089-5p, mmu-miR-883a-5p, mmu-miR-3082-5p, mmu-miR-339-5p, mmu-miR-3094-5p, mmu-miR-574-5p, mmu-miR-34b-5p, mmu-miR-466g, mmu-miR-760-3p, mmu-miR-329-3p, mmu-miR-10a-5p, mmu-miR-149-5p, mmu-miR-10b-5p, mmu-miR-298-5p, mmu-miR-1199-5p, mmu-miR-493-3p, mmu-miR-706, mmu-miR-362-3p, mmu-miR-709, mmu-miR-223-3p, mmu-miR-5135, mmu-miR-376c-3p, mmu-miR-139-5p, mmu-miR-804, mmu-miR-362-5p,
mmu-miR-1195, mmu-miR-665-3p
